Organism: Candida tropicalis MYA-3404
Source: Gene Ontology annotations
Aspect: molecular function
Evidence codes: IEA electronic annotation

Genes annotated directly (1):
- NUP (Nupp): enables, IEA

GO term: nucleoside:proton symporter activity
Enables the transfer of a solute or solutes from one side of a membrane to the other according to the reaction: nucleoside(out) + H+(out) = nucleoside(in) + H+(in).
Identifier: GO:0015506
Synonyms: nucleoside:hydrogen ion symporter activity; nucleoside:hydrogen symporter activity
Parent terms: is a nucleoside transmembrane transporter activity; is a solute:proton symporter activity
